# acrodysostosis

Organism: Xenopus laevis
Source: Alliance of Genome Resources disease annotations
Evidence codes: IEA electronic annotation

A dysostosis that results in shortening of interphalangeal joints located in hand or located in foot along with mental deficiency.

Associated genes (4):
- prkar1a.S (protein kinase cAMP-dependent type I regulatory subunit alpha S homeolog): implicated via orthology, IEA based on PRKAR1A (Hsa)
- pde4d.S (phosphodiesterase 4D S homeolog): implicated via orthology, IEA based on PDE4D (Hsa)
- pde4d.L (phosphodiesterase 4D L homeolog): implicated via orthology, IEA based on PDE4D (Hsa)
- prkar1a.L (protein kinase cAMP-dependent type I regulatory subunit alpha L homeolog): implicated via orthology, IEA based on PRKAR1A (Hsa)

Identifier: DOID:14669
Synonyms: acrodysplasia; Arkless-Graham syndrome; Maroteaux-Malamut syndrome; nasal hypoplasia-peripheral dysostosis-mental retardation syndrome; peripheral dysostosis; peripheral dysostosis-nasal hypoplasia-mental retardation (PNM) syndrome
Parent terms: is a intellectual disability; is a dysostosis; is a osteochondrodysplasia
